Disease: nuclear type mitochondrial complex I deficiency 4
Species: Caenorhabditis elegans
Database: Alliance of Genome Resources disease annotations
Description: A nuclear type mitochondrial complex I deficiency that has material basis in homozygous or compound heterozygous mutation in the NDUFV1 gene on chromosome 11q13.2.
Identifier: DOID:0112082
Synonyms: MC1DN4; NDUFV1-related condition; NDUFV1-related disorder; NDUFV1-related disorders
Parent terms: is a autosomal recessive disease; is a nuclear type mitochondrial complex I deficiency
Evidence codes: IEA electronic annotation

Associated genes (1):
- nuo-1 (NADH dehydrogenase): implicated via orthology, IEA based on NDUFV1 (Hsa)
